# PMC4905492-oncotarget-07-11539-s003.xlsx-C Resistant up-regulated-Unnamed 2

Organism: Homo sapiens
Source: Enrichr library Rummagene signatures
Set type: gene sets mined from supplementary tables of open-access papers
Resource: https://rummagene.com/

Labelled up (192):
GSN SEC31A KTN1 CTPS1 RPL19 EIF2S3B SEPTIN11 VCL CDV3 EHD1 H3-3A S100A10 ABCF2-H2BK1 SH3GLB1 CLTA PRKAR1A PSMC3 TARDBP ANXA1 EHD2 PRDX4 RPL3 PABPC3 AARS1 FXR2
ANXA8L1 EIF5AL1 EIF2S1 PCBP1 RRM1 EIF3E CALD1 PSMD4 RAN MSN RPS15 TUBA4A ACTN4 MTAP AP2B1 STRAP CLTC ST13P4 RPS14 COPS2 ST13P5 RPL23A ARF5 IARS2 UBE2K
FSCN1 RPL35A NME1 EIF2S2 SMC2 KPNB1 TPI1 ACTR1A CNN3 YWHAE CYB5A LRRC59 ABCE1 ESD HNRNPAB RPL28 VAT1 ARL6IP5 SEC61B HPRT1 PGAM4 PPP2R1A UBE2M EIF3L YBX1
CAD RPS4X FLNA PLEC SRSF8 PABPC1 UAP1L1 PHGDH HSPA5 LGALS1 EIF1AY RAB2A LMNA UGP2 TXNL1 SERBP1 RPLP0P6 HSPA4 EIF2S3 ACTN1 COPG1 MYL12B PUF60 SRM SQSTM1
YWHAG PSMC4 EIF4G2 DNMT1 BAG3 YAP1 FN1 H3-5 GNAI2 API5 GLUD2 GLUD1 YBX3 ABCF2 RBBP4 RPL18 PSMC2 SPTBN1 PCNA VIM ST13 PSMD1 RPL4 SF3B3 RPS20
RANBP1 EMC2 EFTUD2 HDLBP EIF3F DNAJA1 NACA HMGCS1 PSMD6 RPS3A EIF4A1 RPL6 PGAM1 HNRNPA3 NSFL1C RTCB RACK1 MYL12A TLN1 RPL7A ANXA8 RPL27 DPYSL2 FXR1 VCP
PARVA WDR1 ANXA2P2 MYOF EIF5A RPL17 CYRIB CSDE1 ANXA2 RPL12 ACACA ARPC2 PA2G4 RPLP0 EIF3D MCM6 CLIC4 RPS6 DCTN1 MYH9 BAIAP2 RPS17 EIF4H CAVIN1 MYL6
COPS4 NEDD4 BOP1 PSMD3 MAPRE1 YWHAZ AHNAK AAMP EEF1G EEF2 EIF1AX BTF3 RPS9 CALU PGD RPLP2 EIF3A

Study: PMC4905492
